microRNA: gga-miR-7483-3p
Species: Gallus gallus
Database: miRDB v6.0
Method: targets predicted by MirTarget, scored from 50 to 100; a score above 80 is most likely real

Predicted targets, score 80 to 90 (24):
ARHGAP24 BAG1 C6orf62 CEP85 CHMP5 CLVS1 EDEM3 EIF3A EIF4A2 IPCEF1 KLHDC10 LOC107055396 LPIN2 LYRM4 NEXMIF PITPNM3 PLCG2 RNF168 RUNX1 SHISA6 SLC1A3 TMEM117 TPM3 VSIG10

Predicted targets, score 90 to 100 (10):
TFDP1, HCRTR2, PRELID3B, PEPD, MOGAT1, NUFIP1, FAM179B, ASIC1, MARCHF5, SPECC1L

Transcript models since retired from RefSeq, score 80 or more (10):
XM_001233497, XM_004941111, XM_004941112, XM_015275322, XM_015275382, XM_015276489, XM_015276490, XM_015276493, XM_015280512, XM_414166
